# SPR3

Organism: Saccharomyces cerevisiae
Source: YeastEnrichr library PPI Hubs BioGRID 2018
Set type: interaction partners of the named gene

Genes (57):
SGM1 TOA1 ACA1 DYN1 ISW1 COY1 SKA1 SKI2 SCC2 FMP27 TSC11 CDC3 NOP53 CAF4 HDA2 GYL1 NIC96 SPR28 SPO14 NUF2 SPA2 ETP1 YPL216W VTA1 MYO1
CIN8 CDC12 EDE1 ATC1 YAP6 RPN1 SHE9 CHM7 IMH1 IVY1 RPI1 NUM1 CDC10 YHL009W-A BNR1 RGA2 KAR5 ASE1 ULP1 STF1 SWE1 CAT8 SAC3 KEL1 MRS2
NNF1 SPC72 ZIP1 SLK19 PEX14 TUB4 SRL2
